Organism: Homo sapiens
Source: Harmonizome dataset DepMap CRISPR Gene Dependency
Set type: cell line
Association: gene-cell line associations by sensitivity of cell line to gene knockdown
Measurement: relative cell proliferation

Genes (397):
ESD, AGFG1, HTR2A, ZYX, ARHGAP17, ALKBH8, NFIL3, HMMR, SLC45A1, ZNF142, EXOC3L1, KCTD11, SLC25A37, NOXO1, CHD7, EVA1A, FAM120AOS, PCDHB12, AP2B1, THEMIS2, ATRN, TULP4, ZNF232, KIFC1, PTPRJ,
TPPP3, PRAMEF12, RAB20, TNFRSF4, ATP4B, SMIM8, MAS1L, SOX15, TNFRSF25, WNT10A, SPEM2, STEAP3, C1orf159, SLC35D3, CDK5R2, PHACTR4, C1QTNF12, MATCAP1, MR1, G3BP1, SLC68A1, MIDEAS, TBC1D20, SLC2A4, CPSF7,
KRT6B, PTPN9, SULT1A1, RNF25, OR10H4, ATG16L1, DYNC1LI1, COL27A1, TDRD7, NES, PCP2, MAVS, GBX1, PIK3CB, PDE6C, ARMC1, SAMD4A, TSPAN9, UBALD1, PARD6A, KLF11, PICALM, TOB2, PITPNM1, EOLA2,
FNDC5, AHR, PCSK7, NCOR1, RAB35, RAB18, BCAR1, GNB2, IL1R2, OXER1, SPTLC2, GABARAP, HYAL1, ASAP3, CYP11B1, GPSM3, ESPN, GDA, SMARCC1, FAM131C, ZNF205, ADPRHL1, SYNJ1, GNB1, KCNB2,
HPCA, CDHR2, BOD1L2, HMGCL, UCN2, FCHO2, NKAPL, C2orf66, ZIC2, DNAJC22, PDS5B, FES, CTAG2, HS2ST1, ZG16, RERE, ZNF503, MAP4, JCAD, NKIRAS2, SSTR3, CCDC17, SLC35A2, LBX2, MEIOB,
TMEM52, COL22A1, MAPKAP1, SLC16A11, LRRC46, CXCR2, ZNF584, MGRN1, NMB, HCRTR1, PRSS27, C1QTNF9, SLC25A20, PLEKHG5, CIBAR2, NMNAT2, AUH, ZNF689, BRWD1, COMP, TENT5B, ZNF35, CHMP1B, MSN, FZD2,
FBXO6, TP53I3, KDM5B, MARCKSL1, PITPNM3, TKTL1, BOD1L1, SLC4A1AP, NEURL4, DYNLT1, INPP5K, RNH1, EXOC6B, SHISA5, SLA, TK2, PER3, ZNF468, LARP7, POU5F1, FGD3, EXOG, DVL1, SOCS3, OR7A5,
CACNA1C, MMP25, COL28A1, HS3ST1, TNK1, PLAGL1, HSPA13, CDYL, MIB1, CALML6, CRYBA2, JUN, ORAI3, LMAN2, VAMP1, MIP, GSN, CDK18, UPF3A, USP21, OR56A3, FGFR4, CHAD, ZNF385A, C19orf25,
GLIS2, KCNH4, DYNC1LI2, MAP10, RETSAT, TMEM53, RHOXF2B, COL7A1, FGFR1, ARF6, B3GALT4, NELL1, DCLK2, TTLL4, PLD5, ACTN4, NFIX, FN3KRP, OBSL1, SCAF4, TUBA4A, FOXK1, TMEM278, AHDC1, OR4C11,
PRKN, POTEF, CDA, PTCH2, PPDPF, ENSA, ELOVL1, PSG9, FGFR1OP2, FRS2, DST, AQP3, FRS3, CCDC150, TTC24, IREB2, TRPC4AP, UGT2B28, PSME3, CACNG5, PRAMEF20, TPRG1L, FBXO42, PRKCZ, SLMAP,
DEDD, WNT6, CDIP1, KLKB1, SH3GL1, PTPN1, OR1D5, C3orf38, CAVIN2, B4GALNT4, TRIM62, GPR35, CYP1B1, KRTAP9-9, PDIA3, FAM186B, NDST1, POMGNT1, RASL12, TTC21A, LMNA, TRIM69, ZDHHC1, SMIM1, PSTPIP1,
SLC67A1, ASPSCR1, TBX6, FKBP4, OXSM, OTUB1, BAMBI, ASTE1, RANBP3, DHX40, GPR152, HYAL3, PSG5, RP9, ZFX, ZNF462, TRIM72, DSCC1, FAAP20, CDC42SE1, HELZ2, SMPD3, SLC25A45, TCTN1, LEMD2,
RBM15, PMAIP1, PLEKHN1, GFPT2, EIF5AL1, NUCB1, TM7SF2, GNG11, AQP2, FAM171A2, KIAA0319L, GABRG2, AMIGO2, PPIH, NAGLU, PHF23, TIMM8A, CTDSP2, TRMT2A, ZSWIM4, SIGIRR, SRRM2, TNS3, TRNP1, ZNF705B,
IL9R, C11orf68, HSD17B12, SCRN2, RSPH3, DPEP1, DDX17, CDC42BPG, TEDDM1, SH3RF2, PP2D1, RBM12B, PRKAR2A, ACSF2, KCNRG, NOTUM, PABIR1, AQP8, SHBG, SKI, ADAMTS17, OR2M5, TBC1D28, MUC1, TOR4A,
ADGRB1, CRK, SHISA2, EHBP1L1, CD44, LOC391003, HIPK4, ELMO2, WFDC12, ACADVL, SHCBP1L, ESPNL, TAC4, TIMD4, PTK2B, BTBD2, MRPL51, HES3, CEMIP2, CHD8, CRBN, RICTOR, DCLK3, AKAP13, VAT1,
SCNN1D, RAPGEF1, RENBP, C16orf90, XKR6, E2F3, GAS6, MTF1, HKDC1, PDCL, ENKD1, RHOT1, SPATA2, DRC2, MRRF, RNF166, FKBP1A, INPP5A, TIGD3, SLC3A1, H1-1, HHIPL1

Gene set: BT549
Link: https://depmap.org/portal/cell_line/ACH-000288
